microRNA set: NAT6
Species: Homo sapiens
Database: miEAA, miRTarBase mature

microRNAs (1):
- hsa-miR-124-3p
